# chromosome 16p12.1 deletion syndrome

Organism: Danio rerio
Source: Alliance of Genome Resources disease annotations
Evidence codes: IEA electronic annotation

A chromosomal deletion syndrome that has material basis in a 520 kb deletion on the short (p) arm of the chromosome at a location designated 16p12.1 and is characterized by developmental delay, craniofacial dysmorphology, and congenital heart defects.

Associated genes (3):
- mosmob (modulator of smoothened b): implicated via orthology, IEA based on CG14182 (Dme)
- polr3e (polymerase (RNA) III (DNA directed) polypeptide E): implicated via orthology, IEA based on Polr3E (Dme)
- uqcrc2b (ubiquinol-cytochrome c reductase core protein 2b): implicated via orthology, IEA based on UQCR-C2 (Dme)

Identifier: DOID:0060399
Synonyms: chromosome 16p12.1 deletion syndrome, 520kb
Parent terms: is a chromosomal deletion syndrome
